# peptide amidation

Organism: Canis lupus familiaris
Source: Gene Ontology annotations
Aspect: biological process
Evidence codes: IEA electronic annotation

The posttranslational conversion of C-terminal glycine-extended peptides to C-terminal alpha-amidated peptides. Occurs to over half of all peptide hormones to give bioactive peptides. This is a two step process catalyzed by a peptidyl-glycine alpha-hydroxylating monooxygenase and a peptidyl-alpha-hydroxyglycine alpha-amidating lyase. In some organisms, this process is catalyzed by two separate enzymes, whereas in higher organisms, one polypeptide catalyzes both reactions.

Genes annotated directly (1):
- PAM (peptidylglycine alpha-amidating monooxygenase): involved in, IEA

Identifier: GO:0001519
Parent terms: is a peptide modification
